Organism: Homo sapiens
Source: Enrichr library DisGeNET
Set type: genes associated with a disease
Resource: https://www.disgenet.org

Genes (322):
ABCB1, ABCC1, ACKR3, ADA2, ADAMTS1, ADRA1A, ADRA2B, AGRP, AKT1, ALB, ANGPT2, ANGPTL4, ANOS1, AR, ARC, ARTN, ATM, ATN1, AXL, BCL10, BCL2, BCL2L1, BCL6, BCR, BECN2,
BRD2, BRS3, BSG, BUB1, CASP3, CASP8, CCL1, CCL20, CCL5, CCND1, CCR3, CCR5, CCR6, CD1D, CD209, CD274, CD34, CD40, CD40LG, CD80, CD86, CDK1, CDK6, CDKN1A, CDKN1B,
CDKN2A, CDKN3, CEBPA, CEBPB, CFLAR, CIB1, CISH, CLIP1, CLIP2, CNR2, COL18A1, COX8A, CREB1, CSF2, CTCF, CTNNB1, CTSB, CTTNBP2, CXCL1, CXCL10, CXCL12, CXCL8, CXCR1, CXCR2, CXCR3,
CXCR4, CXCR6, DHFR, DLL4, EDN1, EDNRA, EDNRB, EFNB2, EGR1, EIF2AK2, EIF4E, EIF4EBP1, EPHA1, EPHB2, EPHB4, ERVK-11, ERVK-19, ERVK-20, ERVW-1, ETS1, EZH2, F13A1, FAM107B, FBXW7, FCGR3A,
FGF2, FGF3, FGF4, FGF5, FGFR1, FGFR2, FLT4, FOXO3, FSD1, FSD1L, GABPA, GBP1, GDE1, GEM, GNE, GPR42, H2AX, HEY1, HGF, HIF1A, HLA-A, HLA-B, HLA-C, HLA-DRB1, HMOX1,
HSP90AA1, HSPA4, ICAM1, ICAM2, ID1, IDO1, IFNA1, IFNA13, IFNB1, IFNG, IGF1, IGF1R, IGF2R, IKBKE, IKBKG, IL12A, IL13, IL1A, IL1B, IL1RN, IL32, IL4, IL6, IL6ST, INSR,
INTS2, IRAK1, IRF1, IRF2, IRF3, IRF4, IRF5, IRF7, ITGA5, ITGAV, ITGB3, ITIH4, JAG1, KDR, KIR3DL1, KIR3DS1, KISS1R, KIT, KLRC4-KLRK1, KLRK1, KRT15, KRT20, KTWS, LAMC2, LGALS1,
LGALS3, LPA, LPAR2, LRP1, LRPAP1, LRPPRC, LTA, LYVE1, MALT1, MAP2K1, MAP3K7, MAP4K4, MAPK1, MAPK8, MARCKSL1, MDM2, MIP, MIR125B1, MIR140, MIR146A, MIR155, MIR17HG, MIR21, MIR30B, MIR30C1,
MIR30C2, MIR31, MIR34A, MIR99A, MKI67, MLYCD, MMP13, MMP14, MMP2, MMP7, MRE11, MRGPRF, MS4A1, MT-CO2, MUC1, MYC, MZB1, NBN, NEDD8, NFATC2, NFE2L2, NFKB1, NLRP2, NME1, NOS3,
NPM1, NR0B2, NR3C1, NTRK1, OSM, OXT, PAX2, PCLAF, PCNA, PDGFA, PDGFB, PDPN, PECAM1, PF4V1, PIK3CA, PIK3CB, PIK3CD, PIK3CG, PIN1, PKLR, PLVAP, POMC, POU2AF1, POU2F2, PROX1,
PTGS2, PTK2, PTPN6, PTX3, RAC1, RAD50, RBFOX2, RBM15, RBP4, RBPJ, RCAN1, RECQL, REL, RENBP, RIMS2, RN7SL263P, RNASE1, RNASE2, RPS6KA3, RPS6KB1, RTEL1, SDC1, SELE, SEMA3A, SEMA7A,
SERPINH1, SGSM3, SHISA8, SIGLEC1, SKP2, SLC12A3, SLC12A9, SLC22A2, SLK, SSRP1, SSTR4, STAT3, STAT6, SUGP1, SUMO1, SUV39H1, TAT, TCHP, TEK, TERT, TESC, TGFBR2, THBS1, TLR4, TNF,
TNFRSF4, TNFSF10, TNFSF4, TNIP1, TNIP3, TP53, TRAF3, TRIM28, TSC1, TSC2, TYMS, UCHL1, USP7, VCAM1, VDR, VEGFA, VEGFC, WDR19, WLS, XBP1, YAP1, YY1AP1

Gene list: Kaposi Sarcoma
